cellular response to gastrin
Mus musculus, Gene Ontology annotations

Any process that results in a change in state or activity of a cell (in terms of movement, secretion, enzyme production, gene expression, etc.) as a result of a gastrin stimulus.

Identifier: GO:1990878
Parent terms: is a cellular response to peptide hormone stimulus; is a response to gastrin
Aspect: biological process
Evidence codes: IEA electronic annotation

Genes annotated directly (1):
- Reg1 (regenerating islet-derived 1): involved in, IEA
